# ZNF546

Organism: Homo sapiens
Source: miEAA, miRTarBase mature

microRNAs (39):
hsa-miR-7977, hsa-miR-7849-3p, hsa-miR-4257, hsa-miR-1304-3p, hsa-miR-21-3p, hsa-miR-2682-5p, hsa-miR-4772-3p, hsa-miR-6511a-5p, hsa-miR-6501-5p, hsa-miR-381-3p, hsa-miR-6890-3p, hsa-miR-6893-5p, hsa-miR-1207-5p, hsa-miR-4252, hsa-miR-4769-3p, hsa-miR-122b-3p, hsa-miR-1182, hsa-miR-744-3p, hsa-miR-300, hsa-miR-449c-5p, hsa-miR-34b-5p, hsa-miR-4763-3p, hsa-miR-98-3p, hsa-miR-4776-3p, hsa-miR-2467-3p,
hsa-miR-6787-3p, hsa-let-7f-1-3p, hsa-miR-4727-5p, hsa-miR-6817-5p, hsa-miR-940, hsa-miR-4666a-3p, hsa-miR-192-3p, hsa-let-7a-3p, hsa-miR-4781-3p, hsa-miR-1910-3p, hsa-let-7b-3p, hsa-miR-1827, hsa-miR-4423-5p, hsa-miR-6808-5p
